microRNA set: regulation of NIK/NF-kappaB signaling
Species: Homo sapiens
Database: miEAA, miRPathDB GO Biological process mature

microRNAs (12):
hsa-miR-146a-5p, hsa-miR-146b-5p, hsa-miR-15b-5p, hsa-miR-16-5p, hsa-miR-182-5p, hsa-miR-195-5p, hsa-miR-200a-3p, hsa-miR-21-5p, hsa-miR-34a-5p, hsa-miR-574-3p, hsa-miR-877-5p, hsa-miR-892b
